PMC5841419-41420 2018 36 MOESM1 ESM.xlsx-Sheet1-Dysregulated lncRNA-mRNA Competing Interactions For MI Recurrence MITF
Homo sapiens, Enrichr library Rummagene transcription factors

Study: PMC5841419
Set type: gene sets mined from supplementary tables of open-access papers
Resource: https://rummagene.com/

Genes (90):
ALOX12 ANO6 ARHGAP21 ARL15 ASAP1 ASAP2 BAZ1A BAZ2B CASP3 CLCN3 CPEB4 DCTPP1 DNAJB6 DNM3 DOCK5 E2F3 ELOVL7 ESRRB FBXL3 FGFR1 FTH1 GALNT3 GNA13 H2AC12 H2AC4
H2AC8 H2BC13 HAND1 HECTD3 IDS IFRD1 IGF2BP3 IPO5 IRAK1BP1 JARID2 KIAA0408 KIF2A KMT2E LGALSL LRRC41 LRRFIP2 LYRM4 MAX MCL1 MED13 MOB1B MPZL3 MSL1 MTA1 MTCL3
MTHFD1L NABP1 NFAT5 NME8 NOP14 NT5C3A PGRMC1 PHF20L1 POLR3E PPM1A PRKAR1A PROSER2 PTPN18 PTPRO RAB11A RAB11FIP1 RAB27B RASSF2 RC3H1 RCOR1 RFX3 RIT1 RPGR RRP1B SIPA1L2
SKAP2 SMCHD1 SNX11 TCHP TECPR2 TGFBR1 TMCC1 TMEM154 TMEM74 TTC7B UBE2W UBN1 XTBD1 ZBTB34 ZNF185
